Organism: Homo sapiens
Source: DrugCentral

Targets (16):
- ADRA1D (adrenoceptor alpha 1D): pKi 4.781; gpcr
- ADRA2A (adrenoceptor alpha 2A): pKi 5.118; gpcr
- ADRA2B (adrenoceptor alpha 2B): pKi 5.677; gpcr
- CHRM1 (cholinergic receptor muscarinic 1): pKi 6.478; gpcr
- CHRM2 (cholinergic receptor muscarinic 2): pKi 5.604; gpcr
- CHRM3 (cholinergic receptor muscarinic 3): pKi 6.262; gpcr
- CHRM4 (cholinergic receptor muscarinic 4): pKi 6.559; gpcr
- CHRM5 (cholinergic receptor muscarinic 5): pKi 6.126; gpcr
- HRH1 (histamine receptor H1): antagonist; mechanism of action; pKi 9.14; gpcr
- HRH2 (histamine receptor H2): pKi 5.085; gpcr
- HTR2A (5-hydroxytryptamine receptor 2A): pKi 5.977; gpcr
- HTR2C (5-hydroxytryptamine receptor 2C): pKi 5.915; gpcr
- SIGMAR1 (sigma receptor chaperone 1): pKi 6.157; membrane receptor
- SLC6A2 (solute carrier family 6 member 2): pKi 5.308; transporter
- SLC6A3 (solute carrier family 6 member 3): pKi 6.131; transporter
- SLC6A4 (solute carrier family 6 member 4): pKi 7.886; transporter

Compound: dexchlorpheniramine
